GO term: type 2 metabotropic glutamate receptor binding
Species: Bos taurus
Database: Gene Ontology annotations
Description: Binding to a type 2 metabotropic glutamate receptor.
Identifier: GO:0031799
Parent terms: is a G protein-coupled glutamate receptor binding
Aspect: molecular function
Evidence codes: IEA electronic annotation

Genes annotated directly (1):
- NHERF1 (NHERF family PDZ scaffold protein 1): enables, IEA
